# 46,XY sex reversal 5

Organism: Danio rerio
Source: Alliance of Genome Resources disease annotations
Evidence codes: IEA electronic annotation

A 46 XY sex reversal characterized by an XY karyotype, phenotypically female genitalia and failure to develop secondary sexual characteristics at puberty including menstruation that has material basis in homozygous or compound heterozygous mutation in the CBX2 gene on chromosome 17q25.3.

Associated genes (1):
- cbx2 (chromobox 2): implicated via orthology, IEA based on CBX2 (Hsa)

Identifier: DOID:0111776
Synonyms: 46,Xy Gonadal Dysgenesis, Complete, Cbx2-Related; 46,XY SEX REVERSAL, CBX2-RELATED; CBX2-RELATED CONDITION; Disorder Of Sex Development, 46,Xy, Cbx2-Related; SRXY5; XY sex reversal, CBX2-related
Parent terms: is a autosomal recessive disease; is a 46,XY complete gonadal dysgenesis
